Hypersplenism
Homo sapiens, Human Phenotype Ontology gene annotations

A malfunctioning of the spleen in which it prematurely destroys red blood cells.

Identifier: HP:0001971
Parent terms: is a Abnormal spleen physiology

Genes with this phenotype in their diseases (22):
- MED12 (mediator complex subunit 12): cholestasis-pigmentary retinopathy-cleft palate syndrome (OMIM:301068, 1/4)
- ITCH (itchy E3 ubiquitin protein ligase): syndromic multisystem autoimmune disease due to ITCH deficiency (OMIM:613385, 1/1); Syndromic multisystem autoimmune disease due to Itch deficiency (ORPHA:228426, frequent)
- TULP3 (TUB like protein 3): hepatorenocardiac degenerative fibrosis (OMIM:619902, 2/15)
- GBA1 (glucosylceramidase beta 1): Gaucher disease type I (OMIM:230800); Gaucher disease type 1 (ORPHA:77259, very frequent)
- KLF1 (KLF transcription factor 1): congenital dyserythropoietic anemia type IVb (OMIM:620969, 1/1)
- SMPD1 (sphingomyelin phosphodiesterase 1): Chronic visceral acid sphingomyelinase deficiency (ORPHA:77293, frequent); Chronic neurovisceral acid sphingomyelinase deficiency (ORPHA:618891, very frequent)
- CILK1 (ciliogenesis associated kinase 1): Cranioectodermal dysplasia 6 (OMIM:621337, 1/1)
- FAS (Fas cell surface death receptor): Autoimmune lymphoproliferative syndrome (ORPHA:3261, frequent)
- PKHD1 (PKHD1 ciliary IPT domain containing fibrocystin/polyductin): Autosomal recessive polycystic kidney disease (ORPHA:731, frequent)
- ASXL1 (ASXL transcriptional regulator 1): Aggressive systemic mastocytosis (ORPHA:98850, occasional)
- RUNX1 (RUNX family transcription factor 1): Aggressive systemic mastocytosis (ORPHA:98850, occasional)
- CBL (Cbl proto-oncogene): Aggressive systemic mastocytosis (ORPHA:98850, occasional)
- HBB (hemoglobin subunit beta): Unstable beta globin chain variant disease (ORPHA:231226, frequent); Beta-thalassemia major (ORPHA:231214, frequent)
- FASLG (Fas ligand): Autoimmune lymphoproliferative syndrome (ORPHA:3261, frequent)
- PSAP (prosaposin): Gaucher disease due to saposin C deficiency (OMIM:610539, 1/2)
- SCARB2 (scavenger receptor class B member 2): Gaucher disease type 1 (ORPHA:77259, very frequent)
- LIPA (lipase A, lysosomal acid type): lysosomal acid lipase deficiency (OMIM:278000, 1/1)
- TET2 (tet methylcytosine dioxygenase 2): Aggressive systemic mastocytosis (ORPHA:98850, occasional)
- CASP10 (caspase 10): Autoimmune lymphoproliferative syndrome (ORPHA:3261, frequent)
- SRSF2 (serine and arginine rich splicing factor 2): Aggressive systemic mastocytosis (ORPHA:98850, occasional)
- NOTCH1 (notch receptor 1): Adams-Oliver syndrome 5 (OMIM:616028, occasional)
- DZIP1L (DAZ interacting zinc finger protein 1 like): Autosomal recessive polycystic kidney disease (ORPHA:731, frequent)
